# MP:0009168 decreased pancreatic islet number

Organism: Mus musculus
Source: Enrichr library MGI Mammalian Phenotype 2017
Set type: genes associated with a phenotype

Genes (9):
Tk1 Pdx1 Afmid Bglap Sertad1 Bmal1 E2f1 Pkd1 Ncoa5
